GO term: plasma membrane repair
Species: Canis lupus familiaris
Database: Gene Ontology annotations
Description: The resealing of a cell plasma membrane after cellular wounding due to, for instance, mechanical stress.
Identifier: GO:0001778
Parent terms: is a plasma membrane organization; part of wound healing
Aspect: biological process
Evidence codes: IBA biological aspect of ancestor; IEA electronic annotation

Genes annotated directly (2):
- FER1L5 (fer-1 like family member 5): involved in, IBA; IEA
- DYSF (dysferlin): involved in, IBA; IEA

Genes annotated directly: involved in, IEA (15):
CHMP2B, CHMP1A, CHMP3, RAB3A, SYTL4, MYH9, CHMP4C, CHMP4A, SYT7, SYT11, MYOF, CHMP2A, ARL8B, CHMP7, SMPD1
